Organism: Homo sapiens
Source: Enrichr library Rummagene kinases
Set type: gene sets mined from supplementary tables of open-access papers
Resource: https://rummagene.com/

Genes (22):
ATF3, CCL18, CCL3, CCL3L1, CCL3L3, CH25H, CHIT1, CXCL10, ESM1, ETNPPL, IL1RN, LBP, LIPN, MMP7, MMP8, PHACTR3, RNF128, RPS4X, SLC2A5, SPP1, TDRD9, TULP2

Gene set: PMC8405693-41598 2021 Article 96995.nxml--Downregulated In DM DMPK
Study: PMC8405693
